Cell type: CD8+ T cell, Skin, Melanoma
Species: Homo sapiens
Database: CellMarker 2.0
Cell Ontology: CL:0000625
Papers: Linking transcriptomic and imaging data defines features of a favorable tumor immune microenvironment (TIME) and identifies a combination biomarker for primary melanoma. Cancer research 2020 (PMID 31948941) | Enhanced Phenotype Definition for Precision Isolation of Precursor Exhausted Tumor-Infiltrating CD8 T Cells. Frontiers in immunology 2020 (PMID 32174925) | Immune checkpoint inhibitors increase T cell immunity during SARS-CoV-2 infection. Science advances 2021 (PMID 34407944)
Tissue: Skin
Condition: Melanoma

Marker genes (3):
- CD3: experiment (PMID 34407944)
- CD8A (CD8 subunit alpha): reported as CD8; experiment (PMID 31948941, 34407944)
- CXCR5 (C-X-C motif chemokine receptor 5): experiment (PMID 32174925)
